Hapalemur aureus: curated Gene Ontology annotations
Source: UniProt-GOA
Evidence codes: ISS sequence or structural similarity

NADH dehydrogenase (ubiquinone) activity (molecular function, GO:0008137)
- MT-ND4L (NADH-ubiquinone oxidoreductase chain 4L): enables, ISS

mitochondrial inner membrane (cellular component, GO:0005743)
- MT-ND4L: located in, ISS
- MT-CYB (Cytochrome b): located in, ISS

respiratory chain complex I (cellular component, GO:0045271)
- MT-ND4L: part of, ISS
